Organism: Homo sapiens
Source: miEAA, miRTarBase mature

microRNAs (17):
hsa-miR-2115-3p, hsa-miR-214-5p, hsa-miR-361-5p, hsa-miR-3670, hsa-miR-3927-5p, hsa-miR-3929, hsa-miR-4478, hsa-miR-485-5p, hsa-miR-548u, hsa-miR-5690, hsa-miR-6514-3p, hsa-miR-6811-3p, hsa-miR-6884-5p, hsa-miR-7158-5p, hsa-miR-7161-5p, hsa-miR-7977, hsa-miR-885-5p

microRNA set: TMEM185B
